# Urticaria

Organism: Homo sapiens
Source: Enrichr library GeDiPNet 2023
Set type: genes associated with a disease
Resource: http://gedipnet.bicnirrh.res.in/

Genes (56):
- IFT43 (intraflagellar transport 43)
- COL5A2 (collagen type V alpha 2 chain)
- MBTPS2 (membrane bound transcription factor peptidase, site 2)
- GSTM1 (glutathione S-transferase mu 1)
- PLCG2 (phospholipase C gamma 2)
- WIPF1 (WAS/WASL interacting protein family member 1)
- CBS (cystathionine beta-synthase)
- CASP10 (caspase 10)
- FASLG (Fas ligand)
- SDHB (succinate dehydrogenase complex iron sulfur subunit B)
- HLA-DQB1 (major histocompatibility complex, class II, DQ beta 1)
- TNF (tumor necrosis factor)
- ELOVL4 (ELOVL fatty acid elongase 4)
- KIT (KIT proto-oncogene, receptor tyrosine kinase)
- HLA-DRB1 (major histocompatibility complex, class II, DR beta 1)
- MYD88 (MYD88 innate immune signal transduction adaptor)
- SLC20A2 (solute carrier family 20 member 2)
- IL1B (interleukin 1 beta)
- F12 (coagulation factor XII)
- HNMT (histamine N-methyltransferase)
- GJB6 (gap junction protein beta 6)
- TGFB1 (transforming growth factor beta 1)
- ANTXR2 (ANTXR cell adhesion molecule 2)
- ALB (albumin)
- SF3B4 (splicing factor 3b subunit 4)
- FCER1A (Fc epsilon receptor Ia)
- PIGT (phosphatidylinositol glycan anchor biosynthesis class T)
- NLRP12 (NLR family pyrin domain containing 12)
- NLRC4 (NLR family CARD domain containing 4)
- VCAM1 (vascular cell adhesion molecule 1)
- ERCC2 (ERCC excision repair 2, TFIIH core complex helicase subunit)
- PRKCD (protein kinase C delta)
- SPINK5 (serine peptidase inhibitor Kazal type 5)
- RASGRP1 (RAS guanyl releasing protein 1)
- ABI3BP (ABI family member 3 binding protein)
- HLA-DPB1 (major histocompatibility complex, class II, DP beta 1)
- FOXP3 (forkhead box P3)
- MPO (myeloperoxidase)
- GRK6 (G protein-coupled receptor kinase 6)
- ERCC4 (ERCC excision repair 4, endonuclease catalytic subunit)
- ALDH3A2 (aldehyde dehydrogenase 3 family member A2)
- ALOX5 (arachidonate 5-lipoxygenase)
- ADGRE2 (adhesion G protein-coupled receptor E2)
- ERCC3 (ERCC excision repair 3, TFIIH core complex helicase subunit)
- FAS (Fas cell surface death receptor)
- COL1A1 (collagen type I alpha 1 chain)
- ERCC5 (ERCC excision repair 5, endonuclease)
- IL18 (interleukin 18)
- WAS (WASP actin nucleation promoting factor)
- MVK (mevalonate kinase)
- GJB2 (gap junction protein beta 2)
- ICAM1 (intercellular adhesion molecule 1)
- SDHC (succinate dehydrogenase complex subunit C)
- COL5A1 (collagen type V alpha 1 chain)
- NLRP3 (NLR family pyrin domain containing 3)
- SELE (selectin E)
